modification-dependent protein catabolic process
Arabidopsis thaliana, Gene Ontology annotations

The chemical reactions and pathways resulting in the breakdown of a protein or peptide by hydrolysis of its peptide bonds, initiated by the covalent modification of the target protein.

Identifier: GO:0019941
Synonyms: modification-dependent protein breakdown; modification-dependent protein catabolism; modification-dependent protein degradation; modification-dependent proteolysis; modification-initiated protein catabolic process; modification-initiated protein catabolism
Parent terms: is a protein catabolic process; is a modification-dependent macromolecule catabolic process
Child terms with annotated genes: ubiquitin-dependent protein catabolic process (559); prenylated protein catabolic process (1); oxidation-dependent protein catabolic process (3)
Aspect: biological process
Further genes annotated only to more specific terms: 553
Evidence codes: IBA biological aspect of ancestor; IDA direct assay

Genes annotated directly: involved in, IBA (22):
AT1G23410, AT1G53930, AT1G53945, AT1G53950, AT1G53980, AT2G36170, AT5G09340, RUB1, RUB3, UBQ1, UBQ10, UBQ11, UBQ12, UBQ13, UBQ14, UBQ3, UBQ4, UBQ5, UBQ6, UBQ7, UBQ8, UBQ9

Shown not to apply (1):
- AMSH3 (associated molecule with the SH3 domain of STAM 3): involved in, IDA PMID:20543027
